# negative regulation of female gonad development

Organism: Canis lupus familiaris
Source: Gene Ontology annotations
Aspect: biological process
Evidence codes: IEA electronic annotation

Any process that stops, prevents, or reduces the frequency, rate or extent of female gonad development.

Genes annotated directly (1):
- ZFPM2 (zinc finger protein, FOG family member 2): involved in, IEA

Identifier: GO:2000195
Synonyms: negative regulation of ovarian development; negative regulation of ovary development
Parent terms: is a negative regulation of gonad development; is a regulation of female gonad development
Regulates: negatively regulates female gonad development
